# humoral immune response mediated by circulating immunoglobulin (GO:0002455)

Organism: Homo sapiens
Source: miEAA, GO Annotations indirect mature

microRNAs (24):
- hsa-let-7b-5p
- hsa-miR-101-3p
- hsa-miR-1260b
- hsa-miR-1265
- hsa-miR-155-5p
- hsa-miR-190a-3p
- hsa-miR-3152-3p
- hsa-miR-3937
- hsa-miR-423-5p
- hsa-miR-4493
- hsa-miR-4672
- hsa-miR-4789-5p
- hsa-miR-552-3p
- hsa-miR-5702
- hsa-miR-582-5p
- hsa-miR-605-3p
- hsa-miR-6126
- hsa-miR-6504-3p
- hsa-miR-6768-5p
- hsa-miR-6864-5p
- hsa-miR-7-5p
- hsa-miR-769-3p
- hsa-miR-8070
- hsa-miR-8080
